# inviable swollen spore

Organism: Schizosaccharomyces pombe
Source: PomBase single-locus phenotype annotations

A viability phenotype in which a spore is unable to survive under conditions in which wild type spores survive, and has a larger volume than normal. In a swollen cell, both length and diameter may be greater than normal, although the cell is only considered elongated if the length:diameter ratio is also greater than normal. An inviable spore does not germinate.

Genes whose perturbation gives this phenotype (3):
- arp3 (ARP2/3 actin-organizing complex actin-related protein subunit Arp3): arp3delta (deletion, microscopy) PMID:23697806
- arc5 (ARP2/3 actin-organizing complex subunit Arc5): arc5delta (deletion, microscopy) PMID:23697806
- mge1 (GrpE domain-containing chaperone mge1): mge1delta (deletion, microscopy) PMID:23697806

Identifier: FYPO:0002207
Synonyms: inviable spore with increased spore volume; lethal; swollen spore
Parent terms: is a inviable spore with abnormal morphology; is a swollen spore
